# metal resistance: normal (cadmium sulfate)

Organism: Saccharomyces cerevisiae S288C
Source: Saccharomyces Genome Database phenotype annotations

Genes whose perturbation gives this phenotype (1):
- PRX1 (thioredoxin peroxidase PRX1): null, classical genetics, anaerobic conditions PMID:19332553

Parent terms: is a metal resistance: normal
